Organism: Homo sapiens
Source: miEAA, miRPathDB Reactome mature

microRNAs (2):
hsa-miR-34b-3p, hsa-miR-655-3p

microRNA set: NOTCH4 Activation and Transmission of Signal to the Nucleus
